Disease: frontotemporal dementia and/or amyotrophic lateral sclerosis 2
Species: Homo sapiens
Database: GenCC gene-disease validity submissions
Identifier: MONDO:0014395

Genes (1):
- CHCHD10 (coiled-coil-helix-coiled-coil-helix domain containing 10): strong (autosomal dominant, Ambry Genetics); moderate (autosomal dominant, ClinGen) PMID:24934289 PMID:25113787; strong (autosomal dominant, Labcorp Genetics (formerly Invitae)) PMID:24934289 PMID:25193783
